Organism: Homo sapiens
Source: miEAA, miRTarBase mature

microRNAs (8):
hsa-miR-1-3p, hsa-miR-10b-5p, hsa-miR-122-5p, hsa-miR-124-3p, hsa-miR-192-5p, hsa-miR-26a-5p, hsa-miR-335-5p, hsa-miR-9-5p

microRNA set: SLC25A30
